Disease: isolated microphthalmia 4
Species: Homo sapiens
Database: Alliance of Genome Resources disease annotations
Description: An isolated microphthalmia that has material basis in mutation in the GDF6 gene on chromosome 8q22.
Identifier: DOID:0060836
Synonyms: MCOP4
Parent terms: is a monogenic disease; is a isolated microphthalmia
Evidence codes: IAGP association of genotype and phenotype

Associated genes (1):
- GDF6 (growth differentiation factor 6): implicated, IAGP
